Gene list: digoxin CTD 00005825
Species: Homo sapiens
Database: Enrichr library DSigDB
Set type: genes related to a drug: targets, kinase assay hits, perturbation signatures and literature links
Resource: http://tanlab.ucdenver.edu/DSigDB/DSigDBv1.0/

Genes (63):
OPRD1 MITF NOD1 NPPB TDP1 PAX8 IL1B TNFSF10 NR2F2 FANCI ABCA8 CYP2D6 APP HTR5A NPY1R NR5A1 ABCG2 NFE2L2 KLF5 ABCB1 MC4R SLC22A3 GMNN CYP2C19 SLC22A1
IL6R NCOA1 ATAD5 CCL4 PTBP1 CYP1A2 STAT3 IDH1 OPRM1 NPY2R ESR1 CYP2C9 CXCL8 DRD1 RGS4 MDM2 HIF1A EPAS1 TNF CYP19A1 NOD2 CCL2 GALR3 KCNH2 NCOA2
MDM4 STK33 AR VEGFA NR5A2 NCOA3 CYP3A4 INS NR3C1 CCL5 FANCD2 SLC6A3 CFTR
